fumarate hydratase activity
Arabidopsis thaliana, Gene Ontology annotations

Catalysis of the reaction: (S)-malate = fumarate + H2O.

Identifier: GO:0004333
Parent terms: is a hydro-lyase activity
Aspect: molecular function
Evidence codes: IBA biological aspect of ancestor; IDA direct assay; IEA electronic annotation; IMP mutant phenotype

Genes annotated directly (2):
- FUM1 (fumarase 1): enables, IDA PMID:29688630; IEA; IBA
- FUM2 (FUMARASE 2): enables, IMP PMID:20202172; IDA PMID:29688630; IEA; IBA
